microRNA: mmu-miR-3108-3p
Species: Mus musculus
Database: DIANA-TarBase v9

Targets supported by HITS-CLIP (6):
- Krt16 (keratin 16)
- Nol11 (nucleolar protein 11)
- Tiparp (TCDD-inducible poly(ADP-ribose) polymerase)
- Actn1 (actinin, alpha 1)
- Zfp217 (zinc finger protein 217)
- Heca (hdc homolog, cell cycle regulator)
